Gene set: NSUN2
Species: Homo sapiens
Database: Enrichr library huMAP
Set type: proteins that physically interact with the named protein or belong to its complex
Resource: http://proteincomplexes.org/

Genes (23):
DDX47, FBL, G3BP1, MPG, RPL10, RPL11, RPL13, RPL14, RPL23A, RPL27, RPL27A, RPL3, RPL30, RPL7, RPS15A, RPS20, RPS3, RPS3A, RPS4X, RPS5, RPS8, RPS9, SND1
